coronary vasculature development
Xenopus tropicalis, Gene Ontology annotations

The process whose specific outcome is the progression of the blood vessels of the heart over time, from its formation to the mature structure.

Identifier: GO:0060976
Synonyms: cardiac blood vessel development; cardiac vasculature development; coronary blood vessel development; heart blood vessel development; heart vasculature development
Parent terms: is a blood vessel development; part of heart development
Aspect: biological process
Evidence codes: ISS sequence or structural similarity

Genes annotated directly (1):
- aplnr (apelin receptor): acts upstream of or within, ISS
